Set: DDX49
Species: Homo sapiens
Database: Harmonizome dataset Pathway Commons Protein-Protein Interactions
Description: DEAD (Asp-Glu-Ala-Asp) box polypeptide 49.  (NCBI Entrez Gene Database, 54555)
Link: http://www.ncbi.nlm.nih.gov/gene/54555
Set type: interacting protein
Association: protein-protein associations from low-throughput or high-throughput protein-protein interaction data
Measurement: association by data aggregation

Genes (18):
ALDH3B1, EIF2AK2, GPC5, HAP1, HNF4A, IVNS1ABP, KIF23, OLA1, PDIA4, PNO1, PRMT1, PSMB2, RACGAP1, RBM17, SEPSECS, SHCBP1, THRAP3, UBC
